Organism: Homo sapiens
Source: KEA3, STRING.bind library
Content: physical partners from STRING

Interacting proteins (23):
- CDK2 (cyclin dependent kinase 2)
- LATS2 (large tumor suppressor kinase 2)
- MAGI1 (membrane associated guanylate kinase, WW and PDZ domain containing 1)
- MAGI2 (membrane associated guanylate kinase, WW and PDZ domain containing 2)
- MAGI3 (membrane associated guanylate kinase, WW and PDZ domain containing 3)
- MAGIX (MAGI family member, X-linked)
- MOB1A (MOB kinase activator 1A)
- MOB1B (MOB kinase activator 1B)
- MOB2 (MOB kinase activator 2)
- MOB3A (MOB kinase activator 3A)
- MOB3B (MOB kinase activator 3B)
- MOB3C (MOB kinase activator 3C)
- NF2 (NF2, moesin-ezrin-radixin like (MERLIN) tumor suppressor)
- NPHP4 (nephrocystin 4)
- SAV1 (salvador family WW domain containing protein 1)
- STK3 (serine/threonine kinase 3)
- STK4 (serine/threonine kinase 4)
- TNFAIP8 (TNF alpha induced protein 8)
- WWC1 (WW and C2 domain containing 1)
- WWC2 (WW and C2 domain containing 2)
- WWC3 (WWC family member 3)
- YAP1 (Yes1 associated transcriptional regulator)
- ZYX (zyxin)

Kinase: LATS1 (large tumor suppressor kinase 1)
